Organism: Homo sapiens
Source: Enrichr library Rummagene transcription factors
Set type: gene sets mined from supplementary tables of open-access papers
Resource: https://rummagene.com/

Genes (25):
MYCL, MYCLP1, MYCN, MYD88, MYH11, MYH9, NBN, NCOA1, NCOA2, NCOA4, NF1, NF2, NFE2L2, NFKB1, NFKB2, NIN, NKX2-1, NLRP1, NOTCH1, NOTCH2, NOTCH4, NPM1, NRAS, NSD1, NTRK1

Set: PMC8209618-CAM4-10-3839-s001.docx-3-MYC MYC
Study: PMC8209618
